Organism: Homo sapiens
Source: Human Phenotype Ontology gene annotations
Further genes annotated only to more specific terms: 447

Genes with this phenotype in their diseases (17):
- PLP1 (proteolipid protein 1): Pelizaeus-Merzbacher spectrum disorder (OMIM:312080, very frequent)
- KIDINS220 (kinase D interacting substrate 220): Spastic paraplegia-intellectual disability-nystagmus-obesity syndrome (ORPHA:521390, frequent)
- PGM3 (phosphoglucomutase 3): immunodeficiency 23 (OMIM:615816, 4/8)
- RNASET2 (ribonuclease T2): cystic leukoencephalopathy without megalencephaly (OMIM:612951, occasional)
- RNU2-2 (RNA, U2 small nuclear 2): developmental and epileptic encephalopathy 119 (OMIM:621304, 1/8)
- BOLA3 (bolA family member 3): Multiple mitochondrial dysfunctions syndrome type 2 (ORPHA:401874, frequent)
- TMEM63B (transmembrane protein 63B): developmental and epileptic encephalopathy 118 (OMIM:621250, 5/5)
- ESAM (endothelial cell adhesion molecule): neurodevelopmental disorder with intracranial hemorrhage, seizures, and spasticity (OMIM:620371, 6/6)
- BCAS3 (BCAS3 microtubule associated cell migration factor): Hengel-Maroofian-Schols syndrome (OMIM:619641, 12/13)
- ERCC3 (ERCC excision repair 3, TFIIH core complex helicase subunit): xeroderma pigmentosum group B (OMIM:610651)
- IDUA (alpha-L-iduronidase): Hurler syndrome (OMIM:607014)
- SHPK (sedoheptulokinase): Isolated sedoheptulokinase deficiency (ORPHA:440713, frequent)
- COX14 (cytochrome c oxidase assembly factor COX14): mitochondrial complex IV deficiency, nuclear type 10 (OMIM:619053, 1/1)
- DNM1L (dynamin 1L): encephalopathy, lethal, due to defective mitochondrial peroxisomal fission 1 (OMIM:614388, 1/1)
- GALC (galactosylceramidase): Late-infantile/juvenile Krabbe disease (ORPHA:206443, frequent)
- GAA (alpha glucosidase): glycogen storage disease II (OMIM:232300)
- GPT2 (glutamic--pyruvic transaminase 2): Postnatal microcephaly-infantile hypotonia-spastic diplegia-dysarthria-intellectual disability syndrome (ORPHA:477673, occasional)

Genes in whose patients this phenotype was looked for and not seen (6):
- BAIAP2 : developmental and epileptic encephalopathy 120 (OMIM:621468, 0/5)
- INPP4A : neurodevelopmental disorder with growth impairment, quadriparesis, and poor or absent speech (OMIM:621354, 0/11)
- MCCC1 (methylcrotonyl-CoA carboxylase subunit 1): 3-methylcrotonyl-CoA carboxylase 1 deficiency (OMIM:210200, 0/1)
- NAV3 (neuron navigator 3): neurodevelopmental disorder with poor or absent speech, dysmorphic facies, and behavioral abnormalities (OMIM:621182, 0/1)
- RBSN : Kariminejad neurodevelopmental syndrome (OMIM:620937, 0/1)
- SEL1L (SEL1L adaptor subunit of SYVN1 ubiquitin ligase): neurodevelopmental disorder with hypotonia, poor growth, dysmorphic facies, and agammaglobulinemia (OMIM:621068, 0/2)

Phenotype: Abnormal CNS myelination
An abnormality of myelination of nerves in the central nervous system.
Identifier: HP:0011400
Synonyms: Abnormal formation of myelin sheaths
Parent terms: is a Morphological central nervous system abnormality; is a Abnormal myelination
Child terms with annotated genes: Delayed CNS myelination (233); Leukodystrophy (106); CNS hypomyelination (112); Cerebral dysmyelination (22); CNS demyelination (45)
